Transcription factor: MIER3 (MIER family member 3) (part 2 of 3)
Species: Homo sapiens
Database: TFLink, small- and large-scale evidence

Targets, continued:
CAMK2D, EFL1, DUSP11, VMA12, CALB1, ZUP1, WASHC3, ALOX12B, NFATC4, MINK1, DPH6, ADAT1, GOLIM4, GINM1, PHOSPHO1, PPIP5K2, AKT2, PSMD12, LIG1, CENPO, RETREG2, SATB2, MED4, XRN1, MPIG6B,
GALNS, STX7, KLF6, FKBP10, G6PC3, MGST1, CLU, CSGALNACT1, ADSS1, SNX8, ZNF563, CEP350, SLC75A1, CEBPA, NUTF2, POMT2, WDR19, MPV17L2, CEP85, CCND1, CAMSAP2, TSLIG1, ARF1, RANBP3, ARSB,
MAPK1, RNF123, CNOT4, RMDN3, COQ2, SNUPN, USP10, HK2, IDH3B, CHM, BBOX1, PARPBP, VASP, ZNF70, MRO, MAPK8IP2, SFN, IMPDH2, RCE1, MSH2, STRIP2, CCDC86, ITPRIP, AARS2, RBM25,
ENY2, RC3H2, IGF1R, PSMA1, MRPL10, MTX1, WDR4, GRK2, HEMK1, ELF3, RRAD, LMNB1, SCARB2, EXOSC9, SLC25A40, SNRNP200, MBNL3, RNASE4, VRK2, CNTD1, TOMM40, PITRM1, PLIN2, SYTL1, CRYBG1,
NPM3, EPOR, TNK2, CHST15, PURG, MFAP3, VPS36, TASP1, MOCS3, B4GAT1, R3HDM2, ACO2, MRPL39, PGAM5, SAR1B, ZNF451, TTC13, PIK3R5, RAB11FIP5, NDUFB7, CES3, ZNF781, ZNF549, UBALD1, NUDC,
PTDSS2, STEAP1, BCAT2, HSD17B14, MKRN1, RFXANK, DHX16, BCO2, EMC7, GABRE, SPATA1, COMMD5, ATP13A4, NLRC4, CYP8B1, ELAPOR1, SH3BP4, ZBTB37, ACTL6A, SERPINA3, CP, MED23, TLE1, MPLKIP, CHMP7,
GFOD2, ABHD16A, ABCF1, RPL36, GALK1, BLOC1S5, POLR2G, CASP2, ONECUT2, MGA, PPP2R3B, DMWD, MRPL16, PPM1M, KCNH6, WDR7, DCXR, PHETA1, EPC1, CFDP1, EFCAB11, PSMC5, STYXL1, PURB, VGF,
YBX1, SEC23A, B4GALT2, PPIL4, TUBE1, ZBTB43, RNF215, CFAP74, PUSL1, SMTN, MBLAC2, TAF5, GPCPD1, FRG1, LDHA, GTF3C5, CYSTM1, ZBTB12, LRP11, RPL3L, TFE3, YAP1, TSR1, PTGES3, TRAPPC6B,
TAB1, PIGG, BUD31, DUS1L, NAA20, C2CD4A, CABLES1, ACLY, ALKBH2, SS18L1, FOXJ3, DTL, ADIPOR2, USP40, NUP42, SYPL1, HSD3B7, NMT1, NOLC1, SIDT2, PPARD, MRPS23, MISFA, CYP2E1, ABCA3,
PRXL2A, ZBTB20, ARG2, GRB14, ZFPM1, IFT140, UBR5, HINFP, ZNF496, ASPSCR1, KDELR3, THYN1, CSK, FOSB, RNF115, RIN2, INIP, GPR107, MITD1, TMEM126B, ABHD13, GAR1, GANAB, ARIH2, BFSP1,
ITPRIPL2, SGK2, SCLT1, TMA7, SLC35B1, SHLD1, C2CD2L, CCN2, ERBB2, ZNF133, AHCYL2, BABAM2, TGS1, ZNF106, AMMECR1L, SREBF2, CEP78, LYVE1, CEP295, FICD, GNB1L, ETV2, TCF12, SNRPD1, FLAD1,
RSF1, DEK, VAMP8, TRMT44, ELOC, ARFGAP1, CDK5RAP2, OPN3, MAPK3, LIN54, TIA1, PIK3R4, PHF1, SLC30A7, DDIT4, SRCIN1, RBM26, EEF1A1, TK1, SHOC2, CALCOCO1, PIK3IP1, CORO7, TGM2, JADE1,
CDK5RAP1, ERRFI1, UEVLD, RHOBTB3, TBPL1, EMC8, PLEKHJ1, MIDN, EEF1AKMT4-ECE2, TTLL1, LRWD1, MRPL15, RUNDC3A, PRR5, SEPSECS, MED18, SFT2D1, NHP2, CZIB, PALM2AKAP2, DHFR, CCND3, CPSF4, HADHB, DESI2,
CHCHD6, PREX1, IPO13, SMPD1, FAM229B, DDHD2, ZNF740, N4BP2, RAC1, COMTD1, TREX1, SNX1, COQ6, ZBTB33, U2SURP, TMEM186, ATXN7L1, FAM222B, NIBAN1, USF1, KAT6B, SMG1, ZNF394, PFDN1, ENPP1,
ZNF296, CLDN14, STARD3, TRIM44, TMEM182, MSH3, MEX3D, ABCC2, ITGB4, ESRRA, POP5, ARRDC4, TM7SF2, FAM187A, TRADD, MVP, NGDN, WDR74, RBM15B, AFF1, KCNE3, SRRM3, LTV1, TSPAN19, RAB11FIP1,
RELB, GIGYF2, MAPK6, PLA2G15, MFN1, PROSER2, HID1, PNKP, MRPL21, GLOD4, COPS6, TATDN3, GON7, ABHD17A, OGFOD2, ARHGAP18, TTC32, HDAC6, THPO, C8orf76, G6PD, CHEK1, KLF10, SLC23A1, MISP3,
DMGDH, RIPK2, MCAT, MTMR11, SPAG16, KEAP1, KIRREL3, RPS6KB2, ATP6V1C1, SPESP1, EPHB3, NECAP1, BAG3, ITGA3, PNPLA7, WASHC4, PITX1, POLL, CENPS-CORT, VDAC2, MTA3, LRMDA, BBS12, SFI1, CYP3A43,
NUDT4, ARG1, CEP170, MAFG, CWC25, CYP7A1, FADD, ZSCAN21, EID2B, TTR, AJUBA, ATP5F1B, TRAV13-2, IPO11, NFRKB, IL1RN, ENTPD6, DIO1, MXRA7, WIPF2, MDH1B, SGF29, TMEM82, ZNF570, BEND3,
OLFML3, POTEF, PNISR, CSRNP3, SERHL2, ACTR3, GATM, PLD1, COQ8B, SKIL, ADNP, COMMD4, INTS14, RAB8A, TBC1D1, CARD8, S100A4, LPCAT4, ACOT13, RBFA, EED, SCGB2A2, SLC39A14, SLC9B1, DDX41,
WEE1, THUMPD3, KHDRBS3, PHF10, GTPBP10, TSC22D1, ZNF497, TVP23B, SLC20A1, NUP214, TOP1MT, GPATCH4, MED28, UBTF, CRYGS, FLOT1, RBM3, SMIM10L2B, TMEM253, OAZ2, SYT17, PGS1, DLX6, GABARAP, LRRC71,
ZNF655, CHD1, PIP4P2, SELENOF, ITIH1, TIPARP, PMPCB, DOLK, E2F4, SCNM1, EMC1, SFSWAP, IQCE, KRTDAP, WHR1, RALGDS, ZFR2, GATAD1, INO80E, ANXA5, UBE2G2, EPAS1, TRMT5, PDE7A, NECAP2,
MRTFB, TUBB3, DENND10, FAM185A, RPL13A, RAB21, GLRA1, EFCAB12, FOXP2, SNX33, SLC39A3, STAU1, KDM2A, RGS3, KCTD11, MTFR2, FBXL5, HNF1B, ABL1, CARHSP1, GID8, G6PC1, RNF187, HIPK1, TBC1D22B,
NELFE, PLLP, TCAIM, GPN1, TIMM8A, KDM1A, LRRC23, MVK, STC2, APPL2, INKA1, FKTN, NFIX, PEX19, NSMAF, SLC9A5, SLC25A36, HDAC3, NEK1, SNAPC3, ALDOA, FBLL1, TCERG1, PDCD10, TSNARE1,
RILP, AKAP7, HMGB1, FMO5, MTCH2, TCF3, PDHB, CHCT1, LLPH, UGT2B4, EXD3, NCOA5, ZNF202, DDX47, TLN2, VAMP4, UBE2D1, KYAT1, HDAC2, EBPL, TXNRD2, DYNLL2, UFSP1, TF, RPP40,
ASGR1, ESYT3, AVL9, KDELR1, H2BC13, ZCCHC10, TNFRSF1A, MATR3, EML2, MIX23, DDA1, GGA2, MRFAP1, AURKA, NUDT9, ATXN7L3B, POMGNT1, BPIFB2, LEMD3, SLC9A4, NTHL1, RBM38, PUM2, APIP, CASP7,
PSMD2, MAP2K2, ADPRS, HECTD1, ARHGAP12, XXYLT1, GORASP1, AP2S1, POLA2, BPTF, GPRC5A, RPE, ZZEF1, RFK, USH1G, DIXDC1, AIRIM, SEC11C, MRPL11, SLC25A12, SLC22A31, CFAP276, S100A2, TRAF6, LATS1,
SPNS1, NPM1, LRP5L, CANX, LAMTOR5, PIAS3, PFDN2, CGN, ZBTB44, C19orf12, ENPP7, ARPC4-TTLL3, CCDC121, LUZP1, HEXIM2, ACOX3, IVD, GPR155, LTB4R2, LBX2, VEGFA, FOXP4, FER, COPZ1, P2RX6,
EIF4G1, FBXO6, SPG7, H2BC4, NAPA, HDLBP, GCLC, HOXB5, FOXO4, ZNF843, ISG15, KPTN, MAP3K13, MTNAP1, EXOC7, PACRG, MIXL1, CAD, VPS18, GYS1, RBM41, PLIN5, ZNF251, TDP2, COL27A1,
MAB21L3, ZNF461, KNOP1, NOP9, IGFLR1, LRRC75B, RNMT, LONRF1, ZFP36, WNK1, MAP3K15, HBP1, RGPD8, C7orf25, SSTR5, RPL7A, TAPBPL, CENPA, DYNC1LI1, GLIPR1L1, NAGPA, IFT56, RPL35A, DPP9, ARL6,
RAB11FIP4, HTR1A, SAFB, BPHL, TET1, EDA, IGF2BP3, RASSF4, ZNF875, TBL1X, TMEM102, PPHLN1, BBS7, EPHA1, ZNF564, MBTD1, RPS23, SP7, PUS7L, SDK1, ARHGEF37, CACNG2, PRICKLE3, ENSA, CSNK2A1,
MRPL19, CAPN10, ARL6IP1, MTMR4, RSBN1L, CENPP, ARHGAP5, PDHX, SRSF4, ATP2B4, RPL26L1, YEATS4, PTP4A3, NEK10, TMEM150B, CRK, SLC2A9, ATR, GON4L, UBE2B, WDR91, TMEM198, KCNIP2, PHKB, KIAA0319,
LOC102724560, THAP4, RNF31, EMILIN2, FERMT3, KCTD5, GIT2, ZNF485, ALG5, CLPP, TIMM29, RAB11B, YIPF5, C1orf35, WASHC2A, POLD1, CYB5D1, ZSCAN22, SGK1, C2, ANO8, UAP1, NDUFAF7, OSTC, FTSJ3,
PALB2, SLC39A7, TRMT6, TAF1C, ZFP90, ZNF846, ADRA1D, KPNA7, CPAP, CASKIN2, PEF1, INTS5, PAWR, CHRAC1, MOB1A, THAP8, ZNF608, GLS, H1-2, CLK1, GTF2H2C, SH3BGRL3, IDE, CSTF3, VAMP1,
KLLN, DDX10, THRAP3, ENTPD8, DCAF6, MCM9, TRMT10C, ALG6, FAM13B, EML4, HNRNPLL, PPFIBP2, SCO1, IFNGR1, RBM12B, RIPOR1, POM121L2, SCP2, DNAAF19, HEBP2, SPC24, ZBTB17, ATP6V1G2, MSX1, DHRS1,
DOCK6, CNPPD1, LSM11, RSAD1, E4F1, TUBGCP6, SQOR, VRTN, MRPL18, DGKZ, NOL9, TRPC4AP, MTBP, ZNF354B, ABCB10, SLC12A4, KAT14, PKIG, RNF113A, PYGL, DTWD1, TRIM74, LSS, TMEM168, DUSP9,
PRDM4, NME2, SLC4A2, SUB1, TTC21B, AXL, SLC25A51, ZBED8L, OST4, ST6GALNAC6, LMO4, ORC5, PAFAH1B3, H2BC15, ANKMY2, CD163L1, CENPS, CDKN2C, GOLGA7, ZNF594, UBXN1, CYRIB, TIMM13, CBS, NDUFV2,
OCEL1, PDSS2, TXNIP, SLTM, VPS16, UHRF2, STMP1, UGT2A3, RCAN1, EFEMP2, RHOQ, TSPAN10, CIAO2B, TFPI, CALM3, WDR48, ADPRM, AMFR, HACL2, ANKRD49, ZNF528, MAD1L1, EEF1AKMT4, LRIG3, INTS12,
EFNB1, DRC9, CAMKMT, LUC7L3, RPP30, ZBTB10, PPTC7, TMEM200A, MED25, TMEM138, WDCP, NDST1, SLC25A46, ZNF773, SLC29A1, RBM14, NKAP, GNG4, SLC25A45, MCL1, OBI1, NLRP12, TBC1D15, COPS7A, MEAK7,
IL4R, ZSWIM8, YARS1, TUT7, ECI1, C5orf47, MRPL53, EEF1B2, NRDE2, TVP23C, TMEM141, COPS2, HPR, CATIP, GPER1, COQ7, POMGNT2, SERPINE1, TEX38, HTD2, SRI, GATC, GXYLT1, AATF, DTD2,
CNST, NUP107, TYMS, EPC2, SUV39H2, RAD50, ZMYM6, POLR3D, SNX16, GNL2, TOMM5, TRAPPC2L, PDRG1, ELOVL3, MBTPS1, SARDH, ZC3H3, FAM133B, DNAAF5, GPR21, KLKB1, PSMG4, ZNF585A, TNIP2, SCGB2B2,
B3GAT3, BET1L, CALR, SMIM10L2A, DERL1, USP32, KDM4C, UTP15, SYBU, ZNF575, RBM18, NINJ1, CDCA5, TPT1, PRKCD, ZNF737, DLL4, CREM, IFTAP, TPD52L2, SOWAHD, FBXL15, LITAF, ACSM1, RUNDC1,
SNX10, ANO3, THEM6, ANKFY1, PRPF6, WSB2, SLC25A15, TAF2, HDAC11, EXTL3, SSC4D, CDK5RAP3, SLC11A2, ATP6V0A1, USE1, STAM, CREB5, MACROH2A1, PGGT1B, LANCL1, RPL7, TMEM243, SNU13, RAN, CUL5,
GHRHR, ZNF419, RPL27A, VILL, DKKL1, COA3, PELI1, SLC19A3, TBX3, IDH2, ABCC12, NEU4, SDC2, NPM2, LSG1, MOK, NBN, UBN1, MRPL28, TCFL5, NAPG, DOP1A, TBC1D10B, TXNL4A, RTL10,
BEST1, FXYD6, AVIL, KPNA2, LSM2, SMIM30, FGFR2, ANAPC5, ITGAL, HECTD3, MIEF1, PSMD13, NUDT13, ARHGAP44, MAPK8IP1, ZNF547, NOC3L, ZC3H13, WDR26, OSBPL6, SLC60A2, USP31, MTFP1, ALKBH5, ARMH3,
PROX1, EIF4E, ATP5MC1, PHF12, RFLNA, ERAP2, SNRPC, PPP6R3, LMF2, MAIP1, AHSG, MAPK1IP1L, MAFA, PLEKHA8, VPS37A, FGF14, OAF, SMG6, SNAP29, BAX, BCL9L, EPDR1, WDHD1, STX4, PIP4K2B,
HGD, DLL3, ATG4B, CCL20, NSL1, ZNF444, IRF9, GRAMD1A, SSR2, PMFBP1, ZNF329, RABGAP1, CSAD, ARHGEF2, RBBP6, MYRFL, CFAP69, RPEL1, LRR1, RPS28, SRD5A3, WTAP, MED8, PDGFB, NOP53,
P3H4, TIPIN, CTSC, ETHE1, SPTSSB, CST9, C2orf68, PTMA, TNFRSF19, DEXI, ADIPOR1, ZXDC, ZNF786, EIF4A2, H6PD, DAZAP2, CA11, INPP5E, UQCC6, PIAS1, ASB9, RUNX1, ZNHIT6, DDX23, GGNBP2,
ACTR5, SLC38A9, CD2AP, ESAM, EFCAB14, LAD1, PGK1, TDRD7, NUFIP2, THUMPD1, FAM114A2, FBXL19, ZNF670, RDH10, C5orf22, FTO, HELB, RRP8, SGO1, SDHAF3, FBXL17, SNURF, FNTA, CCDC74A, CAMK1,
NUB1, ASPHD1, SSRP1, SEPTIN2, CRYZ, CCDC92, CIT, SMG8, SMIM26, PCCA, NUP50, PCNX3, FANCE, NCAM1, SUN3, URGCP, MDM2, EIF2AK3, IP6K2, KIAA1958, DUSP10, WDR62, TTC19, TRIP10, ZFP64,
FSAF1, PDE4A, EYA3, MAPK8, NONO, CRIP3, GDA, MAP3K11, PFKFB3, VARS1, BDP1, RNF145, FUT8, PABPN1, QDPR, DRAM1, TSLIG3B, CD68, TM2D1, ZNF12, TIGD4, AGFG1, MIS18A, KIF14, PSMA6,
AP5Z1, KIAA1671, CDC73, DNM1, ZNF425, KPNA3, RAB33B, ORAI3, PCLAF, SMC6, ZNF707, GIPC1, AQP6, HEY2, CPSF7, UGT2B7, RLIG1, MARS1, FAM114A1, TMEM97, MNMIP1, CFAP65, SNX6, PACSIN2, PCBP2,
FEM1A, SHB, RNF144B, BCL2L2, KDM6A, FASTKD4, ZFP14, ANKRA2, RPS27L, ZSWIM3, FAM8A1, ING4, TOP6BL, C15orf61, EMSY, UBFD1, TRDMT1, GFER, NDST2, PIP5KL1, SCNN1D, ETNK2, EEF2, ING1, ADAM15,
HMGN2, MZT2B, PGM2L1, MASP2, UNC93B1, TEX2, NUP35, NDUFAB1, HABP4, GCNT2, GNAS, FRMD4B, CSDE1, TNFRSF10C, FAHD2A, APEH, CLN8, CBX4, DTNB, GCKR, SLC2A4, BSG, RNF186, CCDC47, RTEL1-TNFRSF6B,
DMTN, CDH23, KMT5B, C11orf68, ZNF2, TBP, PPARG, TMEM214, GGACT, IQGAP1, MOGAT1, ELOA, NAA50, ACADSB, CCDC24, UBE2Z, BORCS8, GLIS3, PRXL2C, STK25, PFDN4, MXRA8, S100P, DIP2A, PRR14,
TLL2, COX18, CHTOP, MRPL40, ITGB5, MSANTD3, GPR108, CHFR, CNOT1, NDRG1, KHSRP, FAM3A, C17orf113, MRPL38, MYCN, LIN7A, PTCD1, SPIN1, KPNA6, MGAT4B, ATP5MF, NARF, VAPA, SRSF11, USP8,
RGS5, PYCR3, XRCC2, SF3B6, PCDHB7, RBM23, SBF1, C18orf54, ZIM2, NOP16, YLPM1, C1RL, ASDURF, GMFG, CAB39, CYLD, PRMT3, ZNF84, ZNF674, HBS1L, DLK1, BBS9, ALG14, BMPR2, LRRD1,
KRT18, MKRN2, ST6GAL1, FRRS1, CRIP1, SNX9, VIPAS39, TNPO3, EFTUD2, ATP13A3, PDCD6, PDE6D, GLMP, POMP, TMEM131, LDHD, SCN3A, HSBP1L1, MRPL47, SLC25A18, MRPS31, INAFM1, MCF2L, ACOX2, IGDCC3,
CNIH4, MED26, CFAP206, PRRG2, CABP1, GLRX, TSSK3, XPO5, CYBA, ITPKA, SURF4, ST3GAL6, ANKRD12, CHD6, UXS1, EIF3M, SLC12A1, RAMP1, GEMIN4, STAT1, MPI, JUNB, ST7L, PYM1, PA2G4,
PLA2G4D, EIF2B4, CCNDBP1, COQ10B, LSM14B, CDC37, ROGDI, MIEN1, HNRNPF, TMEM101, SH3RF2, RBMXL1, FZD3, MPG, ACBD5, SMARCC1, TYW1, DNAJA2, PIAS4, ITGB1, NKD1, ARL8B, ID1, CCDC196, TRIM69,
SOCS3, NR2C2, RALGAPB, SUMF1, MTPAP, MAPKBP1, DRC4, PLAC8, IQCH, PET117, ALB, TTC1, GMPPB, TONSL, INPP5D, KLRG1, PRKCE, FUCA1, TOB1, MCRS1, TOLLIP, PPP1R16A, EEF1E1-BLOC1S5, SGSH, RGN,
ZNF644, NUDT18, BACH1, OSBPL11, INTS10, RABEP1, EPM2A, CYP27A1, WRNIP1, PEX39, PREPL, IL1RAP, PTPN6, LURAP1L, HSD17B2, MYO1B, DDX42, SLBP, NOMO1, SCAND3, MTOR, RFESD, ZBTB35, KIAA1328, LTO1,
BTBD19, TNNC2, CNTLN, TOGARAM2, NOL11, MAN1B1, HSF4, DNAJC25, KIAA1217, PSMB6, PSD3, DLAT, DEF8, TRAPPC8, COX5B, UBC, ANKUB1, CYB5A, NAGK, DNAI1, ACSM2A, RBM22, PLEKHB1, COIL, KIF11,
TOMM34, EFHD1, EBF4, DNAAF11, ALDH4A1, NCOA7, RIMKLA, ALDH3B1, PLEKHF2, NXF1, YWHAZ, MADCAM1, COPB1, EFNA4, NEURL3, RPS10, AKAP1, GRIPAP1, MINDY2, PDZD7, SKA1, NDUFV1, F11, STARD5, RPSA,
SNX15, ZEB1, CPNE8, ORC1, SPIRE1, DST, TRNAU1AP, ZSCAN16, PLAA, MAX, TJP3, NUDT22, TBC1D4, CNOT10, REXO5, DRAP1, TRIP4, NDUFS1, MXD4, STXBP5L, SLC35F5, CFAP251, SMAD4, PLXDC1, RAB17,
ZNF490, PLCD3, UMAD1, JMY, ENTREP3, ZNF235, IKZF5, APOBEC3D, RBM15, ORM1, MT2A, CREBRF, IFRD2, SCN2A, PLCB1, TIMM50, RND1, IL18R1, CA2, GNAI2, COX4I1, GALNT13, CNGB1, GPR146, ALDH2,
ANKRD18A, MTSS2, ZNF625-ZNF20, ZNF136, MED13L, LOXL3, SLIRP, FASTKD5, INHBE, GSK3B, CMC2, CMTR1, EPHX2, ACADS, PRMT9, DAAM1, BCL2L12, ZNF500, KAT2A, CES5A, LIAS, LRP12, ARHGEF12, ARHGEF7, MAP4K3,
CLCN3, VKORC1, PDIA6, LMTK2, SLC68A1, ADAT3, TRABD2A, FASTKD2, SMURF2, MLX, COX6C, IKZF2, SHLD2, PCF11, SPATA24, GMFB, XPO1, AEN, WDR82, RAB22A, FAM193B, TSC22D2, THAP10, TBL1XR1, EBAG9,
NUP160, ARHGAP22, RAB7A, RAB11FIP2, NYNRIN, HDHD2, ANAPC10, PDLIM1, GLB1L, STUB1, AGXT, NDFIP1, TNS2, ACP2, GAN, UGT2B10, SEC61A1, SLU7, LAMTOR3, TMPPE, CCSAP, NDUFS4, TAF4, H2AX, DARS2,
CENPX, CHCHD5, SOBP, CASP4, PHF5A, EXOSC6, CALCOCO2, RPTOR, TDRKH, RWDD2B, KANK4, MRPS34, SRPK2, KIAA0825, VEZT, FANCL, IQANK1, ZNF696, TMEM106C, MTDH, SPSB3, PIH1D1, COX16, MAPK8IP3, POLG,
NKAIN1, KAT5, CD99, SERPINA12, HADHA, C9orf72, RLIM, ZNF292, RAD54B, ELK4, TESC, ZNF653, SPCS2, FKBP1B, CRLF1, PGCKA1, ATP6V0A2, CSNK1D, MAPK7, SIRAL1, WBP1, UBA52, VASN, STRADA, ROM1,
TSEN2, SASS6, WDR5, CFAP57, TSPAN3, SH3PXD2A, SEMA3G, CFAP61, RHPN1, CAPNS1, INTS9, SPATA6L, ANKRD46, DENND2B, FRS3, PPP1R7, TAOK3, TRIM32, PTPRG, TAFA4, EIF4G3, LMF1, DOK1, JSRP1, PSMC4,
ENOPH1, LRRC8D, BMERB1, CDS1, NRL, MMACHC, UBXN2B, POLR1B, TSC22D4, PLXNB2, SFXN3, CA13, APBB2, AZI2, MASTL, CCN6, C4BPA, PRAG1, LZIC, USHBP1, PTPN18, TCP11L2, NTNG1, UBE2D4, GPRC5C,
KIAA1143, TMEM269, LACTB, ECD, SPACA9, CTIF, USP37, CCSER2, GATD3B, RECQL5, MELK, FLT3LG, SIPA1L3, CCDC82, KMT2C, WIZ, SPECC1L, SDHAF1, POU6F1, ZSCAN32, PGD, CWF19L1, CPE, CHD9, PRDM10,
TRIM4, CBLC, SMC3, HIBCH, TRMT13, OMA1, SLMAP, TOX3, MEIS1, RPL35, FUT5, CDC42SE2, ZNHIT3, SMAD3, PTBP1, IRF1, MDN1, EXOC2, IGSF23, SPOCK2, PLOD2, FBXO31, EPHA2, TNFAIP3, AMDHD1,
CBFA2T2, ZNF266, KIAA1191, OLFM1, DQX1, HPD, TMEM242, SBNO1, ING3, FNBP1, ITGA6, HEATR6, RAD9A, ZNF180, NUBPL, SPOCD1, LARP7, DDC, STX8, RNF103, HERC3, IARS1, EDEM1, RAB1A, TJAP1,
HIKESHI, MEMO1, TBC1D5, CALU, STX12, EIF3H, ADGRL1, RPUSD4, GRPEL2, GGCX, ARID4B, KRABD2, HS3ST5, PSMG3, TOM1, RIF1, CLK2, WNT10A, ATOSB, CTU2, H2BC12, NCAPD2, HROB, MKS1, RRM2B,
CCDC183, GPX2, CDC42EP4, CELSR1, FOXN3, HJV, PFKM, TUT1, PARN, GPC3, CRELD1, NR6A1, LETM2, RNPEPL1, NDUFAF5, H2AC14, SOWAHC, TRA2A, ZC2HC1C, EMC6, UPP1, NAT10, YAE1, PLD6, NUCLEOLIN,
HOMEZ, CPLX2, ZFAND5, CDC25A, RPRD1B, MED1, ATP2C1, RPA2, SLCO4C1, KLHL28, NOL12, DNPEP, DHRS4L2, TMEM220, MAG, ANKRD1, HYCC2, FBXL14, RCC2, DNM2, TSEN34, NCMAP, ALG1, SPHK2, DTNBP1,
BOLA3, ZNF326, TOR4A, KBTBD7, MICOS13, BLOC1S5-TXNDC5, SRGAP3, AKAIN1, SLC35F6, ZNF221, PIK3R3, GNE, RAB18, USP6NL, DHRS2, DEPDC5, TAX1BP3, CPB2, DBP, TBC1D13, YIPF6, SLC35A3, TSHZ1, PDK4, SRFBP1,
AHNAK, SNRPF, DCTN5, ZBTB41, POU6F2, UBE2R2, CORO1A, CRCP, GLG1, MBNL1, NHSL3, RSPH3, TMEM50A, PDZD9, APLF, BCL3, KCTD9, TRIM35, HCN3, TM9SF2, RAP2C, PTRH1, SGTA, MC5R, TMEM165,
ZNF217, PRKACA, USP15, ZZZ3, PCYT1A, CHSY1, WRN, MFAP1, THTPA, NET1, C2CD2, C1orf52, USP19, MFSD1, MLLT1, EP300, UTRN, RPH3A, CNOT6, FAM177A1, FAU, EDEM2, AZGP1, TUBGCP5, PPP1R12C,
SERGEF, MAML2, GPR160, SOX9, RABGEF1, FAHD1, TBC1D20, MRPL55, ARL3, PHLDA1, SDC1, AGMAT, ELL, EFHC1, REEP5, ATP8B2, PSMB7, ATOH8, AP3B2, PGP, PRKAB1, MTX2, ANKRD50, PUM1, HPX,
FRMD6, NR4A1, MAD2L2, ABCF2, SPAG8, POC1B, LRRC9, KDM1B, SYNGAP1, RPS6KA3, CLDN12, TMEM135, ZMAT3, TALDO1, IMP3, GSK3A, METTL6, ECHDC1, ATP23, ZNF321P, IFT46, ETFA, SLC9A7, E2F1, TRIAP1,
ATXN2L, FGL1, MFSD11, PEBP1, REPIN1, UBAP1, WIPI1, DBF4, ZNF749, AFDN, USPL1, KDM4B, JMJD7, ST3GAL5, NHERF2, UBA3, ZNF211, TRPM4, RBM6, AP3S2, ATF7-NPFF, FANCI, ACTR3B, PIGV, OSER1,
AREL1, PPP4R3A, ATRN, CASZ1, TBC1D12, ARHGAP19, HMGN3, DSE, DDX25, NAA15, KRIT1, TRIM26, RPRD2, FTCDNL1, PLEKHH3, KRT8, PTPRM, CDCA2, SPAG4, EXOSC5, RGS14, METTL17, VTI1B, NSMF, UBE2E3,
SLC25A13, LRP2BP, ATP11B, KIF1C, SLCO4A1, HEG1, YWHAG, ARHGAP29, CBX1, MYL6, NPLOC4, RUFY3, ECSIT, CASTOR3P, BMP2K, GSE1, SLC29A3, ESPL1, SFXN5, PRMT1, ZFR, TSPAN1, PDCD7, SLC12A2, PCNX4,
MARK2, CENPK, RABGGTB, DDAH2, ARF6, CHD1L, ARRB1, MCCC1, RFPL2, ABCA10, PIGO, JPT1, BAZ2A, SPACA5, RNF185, DNAJC25-GNG10, EPB41L4B, DVL2, POLG2, SCAMP5, TRIM56, PDXK, FAM222A, FKSG59, TNFRSF14,
TFPT, VPS9D1, ZGRF1, NANS, USP14, MED15, PINX1, CENPI, NEMP1, DCAF17, DRC2, RPS27A, ZNF623, CCDC90B, NDUFB2, ESR2, PRPF38A, ZFAND1, ZNF169, POU2AF3, KHDRBS1, LNP1, COQ5, ARRDC3, PLEKHM1,
ZNF44, SYTL3, ACP1, CDKAL1, PPP1CC, HERC1, NAMPT, PSRC1, HAP1, BLTP3B, KIF16B, LONP1, SPOUT1, TRAPPC14, GMIP, DENND1A, TTLL11, LY6G5C, SMG7, RPL41, FAM86B1, GTPBP2, CDR2, INO80B, EIF3G,
GSTM3, RIOK3, ZNF382, NOS1AP, KIAA2013, CDC42SE1, SORT1, PGM2, HELQ, TMEM254, TBC1D8, GALNT2, TSSK6, GTF2A1, HECA, ZNF420, DVL3, ZBTB26, TIGD6, PSMD4, DPY19L4, MISO1, COMMD1, AP2A2, ZNF28,
VDAC1, HNRNPH3, CIMIP5, RAB42, UBAP1L, PDE2A, ADK, TBL3, SURF6, CEP104, ZNF18, NUS1, ISG20, UGGT1, IGFBP1, GOSR2, DBF4B, GRB7, COL16A1, CAND1, ITGB2, ZNF443, EEPD1, NDUFB3, ZNRF3,
SSR1, BTN3A1, ZNF195, ARHGEF40, CCT4, CMSS1, CENPB, OPA1, TRMT2A, RHEB, HOXA5, LRRC27, ME2, FGFR1, FBXW9, SPTY2D1, USP39, TCEANC, RGP1, PHACTR4, BPIFB1, CYGB, PTDSS1, NUP54, SEL1L,
ZBED3, MT1G, ZMAT5, IGLV1-47, PTP4A1, SPTBN4, TAB2, MFSD12, STIL, DDX60L, ACTR1B, SCNN1A, LGALS8, RCBTB1, PCDHB2, FSIP2, DHX36, SMC4, IL17RA, ACSM3, LDLR, NAA35, PJA2, ATP5MC2, TMEM171,
SDF2, HEXA, H2AC6, UQCC1, ELN, ADH6, CDC123, WASL, RHBG, FKBP3, CPTP, SLC33A2, SEMA3D, ADAP2, PSCA, PCED1A, ICAM1, COQ10A, ECE2, GPRC5B, HNRNPUL1, ADPGK, PPM1G, UMODL1, POLR3C,
CERS6, MANF, PNPT1, ARPC5L, STYX, ESYT1, CEP135, CKLF, TRMT1, DPY19L1, TTC28, NFIC, TTC33, CTDSP1, TRA2B, NFIA, TARS3, NOCT, EFNA1, PIGN, N4BP1, ABRAXAS2, MAP3K7, NFXL1, RPS4X,
PPP2CB, PPWD1, SPATA33, PRODH2, GPR19, HOOK3, DHRS3, TMEM65, BBIP1, TUSC2, PDCD5, SCLY, ACY1, H1-0, NCAPG, DRG2, MGME1, NLE1, TNPO2, DEGS2, COX10, SMAD2, PFKFB4, MFGE8, GLYCTK,
STK11, TLCD3B, MLH3, TOP3B, NAA60, DAD1, LONP2, POP4, RAB31, RFC5, EXT1, ECT2, RHOC, BANP, GNL3L, FBXL12, PDE4DIP, DDRGK1, DHCR7, SPRY2, IPO8, NISCH, SELENOP, ZSCAN30, GRIN3B,
RNF10, ITFG1, ARHGEF39, PLK1, TGFB1, NGLY1, DECR2, PPIL3, MUS81, IKZF3, KDM4A, F5, XTBD1, GNAL, C19orf48P, TFF3, ARRB2, IGF2BP1, CLK4, CAP2, EIF4EBP2, CLDN16, SPRY4, ARFGAP2, G2E3,
NDUFV3, HDAC10, LDLRAD4, GFI1B, PSAP, DIPK1A, CCDC88A, LDB1, ANKRD36, CHEK2, GSTM4, GLRX2, PSMA5, THAP12, BACE1, CKS2, PRPSAP2, RNF4, MRPL36, BICRAL, SP3, SLC4A5, USP43, KLF11, SMAD5,
TNFSF4, TPI1, CSTF1, EIF6, ARL5B, COG3, TTPAL, DYNC2I1, DISP3, METTL2B, POP1, SPTLC1, FGFR4, SYVN1, TBL2, CNOT3, VWA7, NDUFA2, TGFBR2, ZNF597, SKP1, MSH6, PRP4K, HOOK2, MTMR14,
DSP, CA8, FOXN2, AHSA2P, RPF1, IFFO1, ZNF232, LARGE1, CCDC77, ZNF565, GALE, PALMD, HSPA13, SMCO4, DGKG, RTEL1, CDC14B, BHLHA15, CFAP99, EIF5A2, CCDC177, SLC12A9, ZNF148, MBIP, AKT1S1,
MRPL14, METTL3, ODC1, USF2, PWP1, ZHX3, ABCG8, LARP1B, ARL17A, TUBGCP3, ANKRD36B, SUGP1, GATB, CABIN1, CTNNBL1, NACA, AXIN2, DENND6A, OSBPL10, ELOVL1, TIPE1, FST, ID3, LRRC59, EHMT1,
LRRC8A, SETD9, PCGF5, CNPY4, TMC8, ANXA2, SRSF5, ELP5, WAC, YTHDF2, SLC35E1, ANXA2R, ZC3H7A, TIAL1, ZNF318, EIF2A, AP1M1, PRKAB2, UMPS, SGSM3, TSSC4, FOXA1, WDR45, TWF2, EIF3F,
S100PBP, SETMAR, CDAN1, MECR, AKAP9, FRA10AC1, EPB41L2, SLC25A20, AMBP, ZDHHC17, STX1A, DCAF8, ELMOD2, SOCS4, ZSCAN25, NIBAN3, ALKBH3, P3H3, COG8, BBS1, DLEU1, YOD1, HJURP, ARHGDIA, PPP1CA,
USP38, DHODH, ITGB1BP2, MRPS16, TARBP1, PTK7, EXOC6B, GPATCH8, PRKDC, VPS8, TSPYL2, YIPF7, KMT2E, PSPH, PLEKHH1, FLOT2, DAGLB, CLP1, CCDC88B, ISCA1, GRN, SLC28A1, CIPC, MEF2A, LARP4B,
AUTS2, APOBEC3C, DDX59, TOMM6, VEGFB, IQCK, ELAC2, JPT2, POLR3E, SLC25A26, PHF7, DENR, CEP70, C18orf32, BTG2, SYNJ2, ZNF721, NEK4, ABCC11, USP34, NFKBID, TMEM50B, AAMP, TMEM69, C12orf43,
HDGFL2, IGLV1-51, FCF1, MEPCE, RHNO1, FDX2, SAT2, ZNF572, RECQL4, BRWD1, PRICKLE1, ZNF763, GBP2, RPS8, IDUA, ZNF576, PPIF, GNAI3, PCDHB6, ZSCAN9, STRN4, GEMIN7, SNF8, CHD3, MNAT1
